Organism: Homo sapiens
Source: Harmonizome dataset Pathway Commons Protein-Protein Interactions
Set type: interacting protein
Association: protein-protein associations from low-throughput or high-throughput protein-protein interaction data
Measurement: association by data aggregation

Genes (221):
CATSPERG, SLC38A5, PRKCI, CDK5, ATP2B2, DLG3, TRPM2, TPCN2, TRPV2, SLC10A2, GRIN3A, GRIA3, CAPN11, CATSPER2, CAMK2G, SLC5A2, CACNB1, SLC5A8, CACNA1C, P2RX1, TRPV6, SLC10A6, PKN3, SLC24A4, TRPV3,
GRIA1, TRPV4, SLC9B1, CACNG2, ITPR3, NCOA1, SLC4A8, CATSPER3, SLC9A2, SLC60A2, RAC1, SLC9A1, SLC24A2, PDZD11, GRIN3B, SLC38A1, CNGB1, SLC4A10, SLC28A2, NEDD4, CAMK2D, AP4M1, SLC1A3, CATSPER4, CACNB2,
SLC24A1, CAPNS2, SLC1A6, ITPR2, MAP3K10, CACNA1D, CACNA2D2, CAPN1, SLC1A2, SLC6A3, SLC5A11, PKN1, SLC22A4, SLC1A1, RYR3, TRPC6, TRPM3, PLCG1, SLC6A2, SLC5A5, PRKCB, RAC2, SLC6A15, NCOA2, SLC34A2,
NOS1, TRPV1, RGS3, CAMK2B, PRKCD, CAPN9, CATSPER1, SLC38A3, SLC22A5, SLC6A11, SLC13A3, TPCN1, SLC24A3, AP1M1, SLC6A19, SLC6A9, SPTAN1, TRDN, SLC12A1, PRKCH, RYR1, ATP2B3, TRPA1, SLC9A3, SLC22A15,
SLC5A1, SRC, FYN, CATSPERD, RYR2, SLC7A7, DLG2, GRIN1, PATJ, SLC6A8, SLC9A5, ORAI1, LRP1, SLC6A13, PRKCG, SLC9C2, SLC5A6, CACNB4, CAPN6, NR1H4, ACTN1, CNGA1, SLC8A2, TRPV5, SLC28A1,
CAPN7, SLC6A20, TRPM7, CACNA1A, SLC6A7, SLC6A6, STIM1, PRKCQ, HTR3C, MCOLN1, PKN2, SRI, PRKCE, SLC13A1, SLC5A9, TRPC5, CAPNS1, SLC13A5, GRIA2, UBC, SLC23A1, SLC13A2, PTK2B, HTR3A, SLC9A4,
SLC8A3, HTR3D, SLC6A1, RXRA, PTPN4, CAPN3, RHOG, DLGAP1, SLC1A7, TRPC4AP, SLC5A4, SLC5A7, DLG4, MCOLN2, MCOLN3, CACNA1B, TRPM6, SLC3A2, SLC34A1, SLC12A2, CAPN12, SLC22A16, SLC17A1, TRPM8, SLC6A12,
CAPN5, SLC38A2, SLC20A1, IL16, SLC10A1, SLC28A3, TRPM1, HRAS, SLC5A3, SLC13A4, CACNA2D3, HTR3B, TRPC4, GRIA4, SLC7A6, CACNB3, ITPR1, SLC24A5, CAPN10, ARHGAP32, SLC23A2, SLC34A3, PRKCZ, CATSPERB, TRPC1,
SLC6A5, DLG1, CACNG4, CLIC2, SLC6A14, CASK, RHOQ, SLC20A2, RHOJ, CAMK2A, FKBP1B, SLC12A3, ATP2B4, CACNA1E, SLC8A1, TRPC3, ERBB4, PRKCA, TRPC7, ATP2B1, CAPN2

Gene set: GRIN2A
glutamate receptor, ionotropic, N-methyl D-aspartate 2A. This gene encodes a member of the glutamate-gated ion channel protein family. The encoded protein is an N-methyl-D-aspartate (NMDA) receptor subunit. NMDA receptors are both ligand-gated and voltage-dependent, and are involved in long-term potentiation, an activity-dependent increase in the efficiency of synaptic transmission thought to underlie certain kinds of memory and learning. These receptors are permeable to calcium ions, and activation results in a calcium influx into post-synaptic cells, which results in the activation of several signaling cascades. Disruption of this gene is associated with focal epilepsy and speech disorder with or without mental retardation. Alternative splicing results in multiple transcript variants. [provided by RefSeq, May 2014] (NCBI Entrez Gene Database, 2903)
Link: http://www.ncbi.nlm.nih.gov/gene/2903
